Relations of Homo sapiens SPINT2 in MSigDB transcription factor motif sets, through Pathway Commons

SPINT2 has its expression controlled by AHR; MYB; MYOD1; NRF1; TCF3.